OXSR1 (oxidative stress responsive kinase 1)
Homo sapiens, KEA3, ARCHS4.coexp library

Content: genes co-expressed with the kinase across public RNA-seq samples

Co-expressed genes (300):
ABCC1, ABL1, ACIN1, ACLY, ACSL4, ACTN1, ACTN4, ACTR2, ACTR3, ADAM9, ADIPOR2, AHCTF1, ANKRD52, ANLN, ANP32A, AP2B1, APH1A, ARCN1, ARHGAP11A, ARHGEF2, ATAD3A, ATF4, ATP11B, ATP13A3, ATP2A2,
ATXN1L, ATXN2L, ATXN7L3, B4GALT5, BAG6, BLTP2, BPNT2, CALR, CANX, CAPN2, CAPRIN1, CARM1, CAVIN1, CCAR2, CDC42BPB, CEP55, CHD4, CHD8, CHMP4B, CKAP5, CLIC4, CLTC, CLUH, CMTR1, CNOT1,
CNOT12, CPSF7, CSDE1, CTNNA1, DAZAP1, DDB1, DDX21, DDX42, DHX38, DHX9, DIAPH1, DLST, DNAJC13, ECPAS, EEF1A1, EEF2, EHBP1L1, EIF3A, EIF3B, EIF3C, EIF4B, EIF4G1, EIF4H, ELK1, ERF,
ESYT2, ETF1, EXT1, FAM120A, FAM168B, FLII, FLNA, FLNB, FOSL2, FRMD6, FUBP3, GALNT2, GANAB, GARS1, GATAD2A, GCN1, GLYR1, GNB1, GPR107, GSPT1, HDGF, HDLBP, HEATR1, HIRA, HK1,
HK2, HMGA1, HNRNPA3, HNRNPAB, HNRNPK, HNRNPL, HNRNPU, HNRNPUL1, HNRNPUL2, HNRNPUL2-BSCL2, HUWE1, HYOU1, IARS2, IGF2R, ILF3, INCENP, INPPL1, IPO5, IPO7, IQGAP1, IRAK1, ISY1-RAB43, ITGA3, ITGA6, ITGAV,
ITGB1, ITPR3, JPT2, KDM1A, KDM5C, KHDRBS1, KHNYN, KHSRP, KIFC1, KPNB1, LAMC1, LAMP1, LARP1, LASP1, LDB1, LMAN1, LMNB1, LMNB2, LRPPRC, LRRC59, LSM14B, MAPKAP1, MAPKAPK2, MBD2, MCL1,
MFN2, MLEC, MOGS, MPRIP, MSN, MTA2, MTOR, MTPN, MYH9, MYO1C, MYO1E, MYOF, NAA50, NACC1, NCAPD2, NCAPG2, NDST1, NFE2L1, NIBAN2, NOP14, NOP9, NOTCH2, NRAS, NSD2, NSUN2,
NUFIP2, NUP153, NUP205, NUS1, OSBP, PABPC1, PABPC4, PAK2, PALM2AKAP2, PANK3, PATL1, PBX2, PCYT1A, PDCD11, PDS5A, PES1, PHF19, PI4K2B, PICALM, PIEZO1, PIP5K1A, PKM, PLCB3, PPIF, PPP1R8,
PPTC7, PRKCSH, PRKDC, PRPF8, PRRC2A, PSMD3, PTBP3, PTPN11, PURB, RAB35, RACGAP1, RAD21, RAD23B, RAPGEF1, RBM12, RCC1, RCC2, RCOR1, RIC1, RNF169, RPL4, SEC16A, SEC24C, SEC61A1, SEPTIN9,
SERBP1, SF3B2, SFPQ, SH3BP5L, SLC1A5, SLC39A7, SLC6A6, SLC71A2, SLC7A1, SLK, SMARCC1, SMCR8, SMG5, SND1, SNX12, SP1, SPCS3, SREBF2, SRF, SRSF1, SSRP1, STIP1, STRN, STT3B, SUPT6H,
SYNCRIP, SZRD1, TAF15, TARS1, TCF20, TCF3, TEAD1, TFDP1, TKT, TLN1, TM9SF3, TNFRSF10B, TNPO1, TOMM20, TPD52L2, TPM4, TPX2, TRAM2, TRIM25, TRIM28, TRIO, TRIP12, TRRAP, TSSK5P, TXNRD1,
U2AF2, UBE2E1, UBE2Z, UBE3C, UBP1, UBQLN1, UBR4, UBR5, UBTF, UGGT1, UHMK1, UPF1, USO1, USP7, VARS1, WDR1, WDR82, XPO1, XPOT, YBX1, YKT6, ZBTB12, ZDHHC20, ZDHHC5, ZFP91
